# PMC5828395-supp Gad.303784.117 Supplemental Table S1 RNA-seq.xlsx-shH2AFV Up Genes-id

Organism: Homo sapiens
Source: Enrichr library Rummagene signatures
Set type: gene sets mined from supplementary tables of open-access papers
Resource: https://rummagene.com/

Labelled up (959):
ABCA1, ABCC3, ABCD2, ACAA1, ACOT8, ACOT9, ACSL4, ACTR10, ADAM9, ADD1, ADGRE2, ADGRE5, ADI1, ADIPOR1, ADM2, AFAP1, AFDN, AGGF1, AGPAT3, AGRN, AHCYL1, AHNAK2, AIG1, AK9, AKAP10,
AKAP17A, AKAP17BP, AKIRIN1, ALDH6A1, ANKRD10, ANKRD11, ANKRD40, ANKRD46, ANKZF1, ANO6, ANTXR2, ANXA1, ANXA11, AP2M1, AP3D1, AP5Z1, APLP2, APMAP, APPL2, AQP1, AQR, AREL1, ARHGAP5, ARHGEF17, ARHGEF37,
ARID3A, ARID3B, ARID4A, ARID4B, ARL1, ARL16, ARL5A, ARL6IP5, ARPC3, ARSB, ASAP1, ASH1L, ASNS, ATF3, ATF6, ATG101, ATG2B, ATG9A, ATOSA, ATP10D, ATP13A3, ATP6AP2, ATP6V0E1, ATP6V1D, ATPAF2,
ATRN, ATRX, ATXN1, ATXN7L3, ATXN7L3B, AVL9, AZI2, B3GAT3, B9D2, BACE1, BACH1, BAIAP2, BASP1, BAZ2A, BAZ2B, BBC3, BCAT1, BIN1, BMAL1, BMAL2, BMP1, BMPR2, BNIP3L, BRAF, BRI3,
BRK1, BSG, BTG1, C1QTNF6, CAB39L, CACFD1, CACUL1, CALB2, CALCOCO1, CALD1, CALR, CALU, CAP2, CAPN5, CAPRIN2, CARS1, CASP3, CBS, CBX1, CBX4, CBX7, CCDC102A, CCDC28A, CCDC50, CCDC90B,
CCDC9B, CCM2, CCNG2, CCNJL, CD164, CD63, CD83, CDC14B, CDC14C, CDC37L1, CDK2AP2, CDK6, CDKN1B, CDKN2A, CDKN2B, CDYL, CENATAC, CEP19, CERK, CES2, CFAP57, CFDP1, CHAC1, CHD2, CHD7,
CHD9, CHFR, CHMP3, CHMP4B, CHMP4BP1, CHPF2, CHRNB1, CHST3, CIRBP, CIRSR, CKAP4, CLBA1, CLCN3, CLIP4, CLPTM1L, CLTA, CLU, CMTM3, CNOT12, CNOT2, CNOT4, COA5, COG2, COIL, COL18A1,
COL6A1, COL6A2, COPS7A, COQ5, CORO1B, CORO2B, COTL1, COX7C, CPEB4, CPOX, CREB3L1, CREBRF, CSPP1, CSRNP1, CST3, CTBP1, CTBP2, CTR9, CTSA, CTSB, CTSF, CTSO, CUBN, CUEDC1, CUTA,
CUX1, CXXC1, CXXC5, CYB5A, CYB5R1, CYBRD1, CYLD, DAPK3, DCAF10, DCAF11, DCAF5, DDIT3, DDIT4, DDX42, DDX6, DENND5B, DEPP1, DGCR2, DGLUCY, DHRS2, DKK3, DLG1, DNAAF9, DNAH1, DNAI4,
DNAJB11, DNAJB2, DNAJB4, DNAJB5, DNAJC10, DNAJC21, DOLK, DOT1L, DPM1, DPY19L3, DPY19L4, DRC9, DST, DUSP16, DUSP22, DUSP5, DYNC2LI1, DYNLL2, DYRK1B, EDEM3, EEA1, EFCAB14, EFR3A, EGFR, EGLN1,
EGR1, EID1, EIF2D, EIF4E2, EIF4EBP2, EIF4G3, ELL2, EML4, ENAH, ENTPD4, ENTPD7, EOGT, EPB41, EPB41L1, EPN1, ERAP1, ERC1, ERCC1, ERGIC2, ERGIC3, ERLIN2, ERP44, EVI5L, EXOC3, F2R,
F8, FAM114A1, FAM117A, FAM13B, FAM168A, FAM199X, FAM217B, FAM3A, FAM3C, FAM53C, FBH1, FBN1, FBXO9, FBXW7, FGF1, FKBP15, FKBP2, FLNC, FMNL3, FNDC3B, FOS, FOSB, FOXN3, FRS2, FTL,
FUCA1, FUNDC2, FXYD5, FZD2, GALE, GALNS, GALNT11, GALNT2, GALNT7, GBF1, GBP1, GBP2, GBP3, GCC2, GCNT2, GDE1, GDF11, GFM2, GGCX, GHDC, GID4, GINM1, GLB1, GLB1L, GLB1L2,
GNS, GOLGA2, GOLGA3, GOLGA4, GOLGA5, GOLGA7, GOLGB1, GOLIM4, GON7, GPATCH4, GPCPD1, GPR176, GPT2, GPX4, GRINA, GRN, GSE1, GSTZ1, GTF2E2, GTF3C4, GTPBP2, GUK1, H1-2, H2AC4, H2AC8,
H2AJ, H2BC13, H2BC5, HABP4, HBP1, HCFC1R1, HDAC5, HDLBP, HELZ2, HERPUD1, HEY1, HIVEP2, HMBOX1, HOXC8, HPS1, HSP90B1, HSP90B2P, HSPA1A, HSPA1B, HSPA5, HSPB1, HSPG2, HTRA1, HYOU1, IDH1,
IER5L, IFNGR1, IFT172, IFT46, IFT81, IGF1R, IGF2BP3, IGF2R, IL6ST, ING4, INPP5K, INSIG1, INTS3, IQCE, ISG20L2, ITGA5, ITGAV, ITGB5, ITM2B, ITPKC, ITSN1, JADE2, JAG1, JARID2, JDP2,
JOSD1, JUNB, JUND, KANK2, KCNMA1, KDELR1, KDELR3, KDM2A, KDM3A, KDM4A, KDM5B, KDM6B, KIAA0232, KIAA0319L, KIAA0513, KIAA1671, KIF1C, KIFC3, KLF4, KLF9, KLHL12, KLHL15, KLHL24, KLHL5, KMT2C,
KRCC1, KRT80, LAMC1, LAMP1, LAMTOR1, LAPTM4A, LARP6, LASP1, LATS2, LDB1, LEMD2, LENG8, LGALS3BP, LGMN, LIMD2, LIMK1, LIN28B, LMBR1L, LMLN, LOXL2, LPGAT1, LRIF1, LRP1, LRRC23, LRRC42,
LRRC8A, LSM14B, LTBP2, LTBP3, LTV1, LUC7L3, LYPLA2, LYRM2, LZIC, LZTFL1, MAFK, MAGED2, MAN1A2, MAN2B1, MAN2B2, MANSC1, MAP1LC3A, MAP1LC3B, MAP1LC3B2, MAP2, MAP3K11, MAP3K2, MAPKAPK2, MARCHF8, MARF1,
MBD2, MBD5, MBTD1, MBTPS2, MECP2, MED13L, MED15, MED29, MED6, MEF2D, MEGF8, MERTK, METTL23, METTL4, MEX3C, MFAP2, MFGE8, MGAT1, MGAT4B, MIA3, MIB1, MIDN, MIGA2, MIS12, MKKS,
MKNK2, MKRN1, MKRN4P, MLLT1, MLYCD, MMUT, MRC2, MRS2, MSRB3, MST1, MST1L, MTIF2, MTIF3, MTRF1L, MUC15, MXD1, MXD4, MYDGF, MYL9, MYO10, MYOM1, MYPN, N4BP2L2, NAB1, NCEH1,
NCKAP5L, NCOA3, NCOA6, NCSTN, NDUFB1, NDUFS4, NECTIN3, NEFH, NEU1, NF2, NFAT5, NFE2L3, NFKBIE, NFKBIL1, NHLRC3, NID1, NINJ1, NIPBL, NKAP, NOL4L, NPC1, NPC2, NPEPPS, NPHP3, NPTXR,
NR6A1, NRBP1, NRBP2, NREP, NRIP3, NSD1, NSMCE2, NT5E, NUDT14, NUDT16, NUMA1, OAF, OARD1, OCRL, OGA, OPTN, ORMDL3, OS9, OSBPL2, OSMR, OSTC, OSTM1, P3H1, P4HA2, PAG1,
PAIP2, PAM, PAN2, PANX1, PARD3, PARP6, PARP8, PBXIP1, PCED1A, PCGF5, PCNT, PCNX1, PCTP, PCYOX1, PCYT2, PDAP1, PDCD4, PDCD6, PDGFB, PDIA3, PDIA4, PDIA6, PDXDC1, PDXDC2P, PDZD8,
PEBP1, PGPEP1, PHACTR2, PHF1, PHF20, PHF21A, PHF23, PHTF1, PI4KB, PIGS, PIK3R3, PKP4, PLA2G4C, PLAGL2, PLCD3, PLD3, PLEKHA8, PLEKHA8P1, PLEKHM2, PLOD1, PLPBP, PLPP5, PLXNA1, PLXNB2, PLXND1,
PNISR, PNRC1, PNRC2, PODXL, PODXL2, POFUT2, POLR2L, POLR3GL, PON2, PPA2, PPARA, PPCS, PPL, PPP1R15A, PPP1R18, PPP1R37, PPP2CA, PPP2R5A, PPP2R5C, PPP3CB, PRCP, PRKACB, PRKAR2A, PRKCE, PRNP,
PROS1, PRPF38A, PRSS23, PSAP, PSEN1, PTCH1, PTPRS, PURB, PXDC1, PXDN, QPCTL, RAB11FIP3, RAB11FIP5, RAB12, RAB13, RAB15, RAB1A, RAB5A, RABL6, RALB, RALBP1, RAPGEF1, RAPGEF3, RARS2, RB1CC1,
RBM15, RBM22, RC3H1, RCN1, RDH10, RDX, RECK, REEP5, REST, RFLNB, RFX5, RFX7, RGS3, RHOB, RHOBTB3, RIC8A, RICTOR, RIPK1, RNF103-CHMP3, RNF40, RNFT1, ROCK2, RPRD2, RRAGD, RRAS,
RRBP1, RREB1, RSL24D1, RSPH3, SAMD4A, SAR1B, SAT2, SATB1, SCARA3, SCFD1, SDC3, SDC4, SDF4, SEC13, SEC23IP, SEC24A, SECISBP2, SELENOH, SELENOM, SEMA3C, SENP5, SEPHS2, SEPTIN9, SERP1, SERPINE2,
SERPINH1, SERTAD1, SERTAD2, SESN2, SETD3, SETD7, SEZ6L2, SF3B1, SFXN3, SGPL1, SH3D19, SH3TC2, SHC1, SIRPA, SKA2, SKI, SKIL, SLC16A6, SLC17A5, SLC25A29, SLC2A13, SLC2A14, SLC2A3, SLC30A9, SLC33A1,
SLC35A5, SLC35B3, SLC35C1, SLC35D2, SLC35E2A, SLC35E2B, SLC35F6, SLC39A7, SLC7A11, SLC9A1, SLC9D1, SLFN5, SLIT3, SMARCA2, SMIM14, SMIM19, SMIM20, SMURF1, SNAPC1, SNX6, SNX8, SORL1, SOX12, SPAG7, SPARC,
SPATA20, SPATS2, SPTY2D1, SRP14, SRPK2, SRPRA, SRSF4, SSH2, SSR4, ST3GAL5, STEAP3, STK16, STK35, STK38, STK40, STX12, STX3, STX6, STXBP5, STYXL1, SUCO, SYAP1, SYDE1, SYNE1, SYNJ1,
SYNJ2BP, SYNM, SYNPO, SYTL2, TAB3, TADA3, TAF1, TAF11, TAF1L, TASOR, TBC1D2, TBC1D20, TCAIM, TCTA, TCTN1, TCTN3, TDRD9, TECPR1, TENT2, TET3, TGFB2, TGFBI, TGIF1, TIMP2, TLK1,
TM2D2, TM9SF2, TMBIM6, TMCO1, TMED10, TMED2, TMED4, TMED9, TMEM116, TMEM129, TMEM219, TMEM59, TNFRSF10A, TNFRSF10B, TNFRSF10C, TNFRSF10D, TNIK, TNRC6A, TNRC6B, TNS2, TNS3, TNXA, TNXB, TOB1, TOM1L2,
TP53INP1, TPCN1, TPM1, TPM2, TPRG1L, TRAPPC14, TRAPPC3, TRAPPC6A, TRIB3, TRIM38, TRIM8, TRIP11, TSC1, TSPAN3, TSPAN4, TSPAN6, TSPYL2, TTC3, TUBA4A, TUFT1, TULP3, TVP23B, TVP23C, TVP23C-CDRT4, U2SURP,
UBAC2, UBE2Q2, UBE3B, UBFD1, UBN1, UBTD1, UFL1, UFM1, UGP2, UNC93B1, UPF3A, USP28, USP32, USP33, USP40, USP6, UTP3, UTRN, VAMP7, VDR, VEGFA, VLDLR, VPS26B, VPS39, VPS53,
VRK3, WARS1, WFS1, YIPF3, YPEL2, YPEL5, YWHAE, YWHAG, ZBTB1, ZBTB10, ZBTB34, ZBTB40, ZBTB43, ZBTB5, ZBTB7B, ZC3H11A, ZC3H11B, ZC3H6, ZCCHC14, ZCRB1, ZDBF2, ZEB2, ZFAND2A, ZFHX3, ZFTRAF1,
ZFYVE1, ZFYVE19, ZKSCAN1, ZKSCAN5, ZMAT3, ZMYM2, ZNF107, ZNF208, ZNF267, ZNF268, ZNF281, ZNF292, ZNF3, ZNF385A, ZNF451, ZNF462, ZNF467, ZNF484, ZNF493, ZNF532, ZNF557, ZNF558, ZNF600, ZNF641, ZNF687,
ZNF729, ZNF740, ZNF76, ZNF91, ZNF99, ZNFX1, ZNHIT1, ZSWIM4, ZZEF1

Study: PMC5828395
